Organism: Caenorhabditis elegans
Source: Gene Ontology annotations
Aspect: biological process
Evidence codes: IMP mutant phenotype

Genes annotated directly (1):
- cam-1 (Tyrosine-protein kinase receptor cam-1): involved in, IMP PMID:10476968

GO term: establishment of neuroblast polarity
The specification and formation of the apicobasal polarity of a neuroblast cell, a progenitor of the central nervous system.
Identifier: GO:0045200
Synonyms: establishment of neuroblast cell polarity
Parent terms: is a establishment of cell polarity; is a establishment or maintenance of neuroblast polarity
